# cytosolic transport

Organism: Bos taurus
Source: Gene Ontology annotations
Aspect: biological process
Evidence codes: IEA electronic annotation

The directed movement of substances or organelles within the cytosol.

Genes annotated directly (1):
- VPS53 (VPS53 subunit of GARP complex): involved in, IEA

Further genes annotated to more specific terms (84):
- AP1AR (adaptor related protein complex 1 associated regulatory protein)
- AP1G1 (adaptor related protein complex 1 subunit gamma 1)
- AP4M1 (adaptor related protein complex 4 subunit mu 1)
- ARL1 (ADP ribosylation factor like GTPase 1)
- ARL8B (ADP ribosylation factor like GTPase 8B)
- BAIAP3 (BAI1 associated protein 3)
- BET1L (Bet1 golgi vesicular membrane trafficking protein like)
- BLTP3B (bridge-like lipid transfer protein family member 3B)
- CCDC91 (coiled-coil domain containing 91)
- CLN3 (CLN3 lysosomal/endosomal transmembrane protein, battenin)
- CLN5 (CLN5 intracellular trafficking protein)
- CORO7 (coronin 7)
- DENND2A (DENN domain containing 2A)
- DENND5A (DENN domain containing 5A)
- DOP1A (DOP1 leucine zipper like protein A)
- DOP1B (DOP1 leucine zipper like protein B)
- EPS15 (epidermal growth factor receptor pathway substrate 15)
- F1ML34
- GAK (cyclin G associated kinase)
- GCC2 (GRIP and coiled-coil domain containing 2)
- GGA1 (golgi associated, gamma adaptin ear containing, ARF binding protein 1)
- HEATR5B (HEAT repeat containing 5B)
- IGF2R (insulin like growth factor 2 receptor)
- KIF1C (kinesin family member 1C)
- KLHL20 (kelch like family member 20)
- LAMP1 (lysosomal associated membrane protein 1)
- LAPTM5 (lysosomal protein transmembrane 5)
- LEPROT (leptin receptor overlapping transcript)
- LEPROTL1 (leptin receptor overlapping transcript like 1)
- M6PR (mannose-6-phosphate receptor, cation dependent)
- PHETA1 (PH domain containing endocytic trafficking adaptor 1)
- PHETA2 (PH domain containing endocytic trafficking adaptor 2)
- PIKFYVE (phosphoinositide kinase, FYVE-type zinc finger containing)
- PIP4K2A (phosphatidylinositol-5-phosphate 4-kinase type 2 alpha)
- PREPL (prolyl endopeptidase like)
- RAB14 (RAB14, member RAS oncogene family)
- RAB4B (RAB4B, member RAS oncogene family)
- RAB6A (RAB6A, member RAS oncogene family)
- RAB7B (RAB7B, member RAS oncogene family)
- RCSD1 (RCSD domain containing 1)
- RGP1 (RGP1 homolog, RAB6A GEF complex partner 1)
- RHOBTB3 (Rho related BTB domain containing 3)
- RIC1 (RIC1 homolog, RAB6A GEF complex partner 1)
- RNF126 (ring finger protein 126)
- RUFY1 (RUN and FYVE domain containing 1)
- SLC66A2 (solute carrier family 66 member 2)
- SNX1 (sorting nexin 1)
- SNX2 (sorting nexin 2)
- SNX3 (sorting nexin 3)
- SNX5 (sorting nexin 5)
- SNX6 (sorting nexin 6)
- SNX8 (sorting nexin 8)
- SORL1 (sortilin related receptor 1)
- STX10 (syntaxin 10)
- STX16 (syntaxin 16)
- STX5 (syntaxin 5)
- SYS1 (SYS1 golgi trafficking protein)
- TBC1D10A (TBC1 domain family member 10A)
- TBC1D10B (TBC1 domain family member 10B)
- TBC1D10C (TBC1 domain family member 10C)
- TBC1D17 (TBC1 domain family member 17)
- TBC1D23 (TBC1 domain family member 23)
- TBC1D5 (TBC1 domain family member 5)
- TMEM50B (transmembrane protein 50B)
- TMF1 (TATA element modulatory factor 1)
- TPCN2 (two pore segment channel 2)
- TRAPPC10 (trafficking protein particle complex subunit 10)
- TRAPPC2 (trafficking protein particle complex subunit 2)
- TRAPPC2L (trafficking protein particle complex subunit 2L)
- TRAPPC9 (trafficking protein particle complex subunit 9)
- UBE2O (ubiquitin conjugating enzyme E2 O)
- VAMP3 (vesicle associated membrane protein 3)
- VPS26A (VPS26, retromer complex component A)
- VPS26B (VPS26, retromer complex component B)
- VPS29 (VPS29 retromer complex component)
- VPS35 (VPS35 retromer complex component)
- VPS50 (VPS50 subunit of EARP/GARPII complex)
- VPS51 (VPS51 subunit of GARP complex)
- VPS52 (VPS52 subunit of GARP complex)
- VPS54 (VPS54 subunit of GARP complex)
- VTI1A (vesicle transport through interaction with t-SNAREs 1A)
- VTI1B (vesicle transport through interaction with t-SNAREs 1B)
- WASHC1 (WASH complex subunit 1)
- WASHC2C (WASH complex subunit 2C)

Identifier: GO:0016482
Parent terms: is a intracellular transport
Child terms with annotated genes: Golgi to endosome transport (9); retrograde transport, endosome to Golgi (65); vesicle-mediated cholesterol transport (7); Golgi to lysosome transport (9); dense core granule transport (1)
